Organism: Dictyostelium discoideum
Source: Gene Ontology annotations
Aspect: molecular function
Evidence codes: IBA biological aspect of ancestor; IEA electronic annotation

Genes annotated directly (1):
- nat10 (hypothetical protein): enables, IBA; IEA

GO term: tRNA cytidine N4-acetyltransferase activity
Catalysis of the reaction: a cytidine in tRNA + acetyl-CoA + ATP + H2O = ADP + an N4-acetylcytidine in tRNA + CoA + H+ + phosphate.
Identifier: GO:0051392
Synonyms: tRNA N4-acetyltransferase activity
Parent terms: is a N-acetyltransferase activity; is a catalytic activity, acting on a tRNA
